Organism: Homo sapiens
Source: Rat Genome Database disease ontology annotations
Evidence codes: IAGP association of genotype and phenotype

Genes annotated directly (1):
- ADH5 (alcohol dehydrogenase 5 (class III), chi polypeptide): IAGP from ClinVar; IAGP from OMIM; IAGP from ClinVar PMID:25741868

Disease: AMED syndrome
A syndrome that is characterized by global developmental delay with impaired intellectual development, onset of bone marrow failure and myelodysplastic syndrome in childhood, and poor overall growth with short stature and that has material basis in homozygous or compound heterozygous mutation in the ADH5 gene on chromosome 4q accompanied by a specific homozygous or heterozygous allele in the ALDH2 gene (E504K) on chromosome 12q24. Defects in both of these genes are necessary for the disorder to manifest, consistent with digenic inheritance.
Identifier: DOID:0080952
Synonyms: AMEDS; AMED SYNDROME, DIGENIC; BMFS7; BONE MARROW FAILURE SYNDROME 7, DIGENIC
Parent terms: is a autosomal recessive disease; is a myelodysplastic syndrome; is a digenic disease; is a intellectual disability; is a Dwarfism; is a Developmental Disabilities
